Organism: Mus musculus
Source: miEAA, GO Annotations indirect mature

microRNAs (18):
mmu-miR-449c-5p mmu-miR-363-5p mmu-miR-34c-5p mmu-miR-709 mmu-miR-1946b mmu-miR-129-2-3p mmu-miR-298-5p mmu-miR-101a-3p mmu-miR-546 mmu-miR-449a-5p mmu-miR-34b-5p mmu-miR-449b mmu-miR-129-1-3p mmu-miR-17-5p mmu-miR-101b-3p mmu-miR-34a-5p mmu-miR-144-3p mmu-miR-1946a

microRNA set: mitotic spindle astral microtubule end (GO:1905721)
